myeloid cell apoptotic process (GO:0033028)
Rattus norvegicus, miEAA, GO Annotations indirect mature

microRNAs (4):
- rno-miR-16-5p
- rno-miR-1-3p
- rno-miR-34a-5p
- rno-miR-15b-5p
